GO term: alpha-1,4-mannosyltransferase activity
Species: Candida albicans SC5314
Database: Gene Ontology annotations
Description: Catalysis of the transfer of a mannose residue to an oligosaccharide, forming an alpha-(1->4) linkage.
Identifier: GO:0051751
Parent terms: is a mannosyltransferase activity
Aspect: molecular function
Evidence codes: IEA electronic annotation

Genes annotated directly (1):
- GPI14: enables, IEA
